# dystonia 25

Organism: Rattus norvegicus
Source: Alliance of Genome Resources disease annotations
Evidence codes: IEA electronic annotation

A multifocal dystonia that is characterized by cervical, laryngeal and hand-forearm dystonia, and has material basis in autosomal dominant inheritance of heterozygous mutation in the GNAL gene on chromosome 18p11.

Associated genes (1):
- Gnal (G protein subunit alpha L): implicated via orthology, IEA based on GNAL (Hsa)

Identifier: DOID:0090055
Synonyms: DYT25
Parent terms: is a autosomal dominant disease; is a multifocal dystonia
